# Sbk1

Organism: Mus musculus
Source: miEAA, miRTarBase mature

microRNAs (2):
mmu-miR-122-5p, mmu-miR-140-5p
